nicotinate nucleotide biosynthetic process
Candida tropicalis MYA-3404, Gene Ontology annotations

The chemical reactions and pathways resulting in the formation of nicotinamide nucleotides, any nucleotide that contains combined nicotinate (pyridine 3-carboxylic acid).

Identifier: GO:0019357
Synonyms: nicotinate nucleotide anabolism; nicotinate nucleotide biosynthesis; nicotinate nucleotide formation; nicotinate nucleotide synthesis
Parent terms: is a pyridine nucleotide biosynthetic process
Child terms with annotated genes: nicotinate nucleotide salvage (1)
Aspect: biological process
Evidence codes: IEA electronic annotation

Genes annotated directly (1):
- NPT1 (nicotinate phosphoribosyltransferase): acts upstream of or within, IEA

Further genes annotated to more specific terms (1):
- PNC1 (nicotinamidase)
